Organism: Homo sapiens
Source: Harmonizome dataset CCLE Cell Line Gene Mutation Profiles
Set type: cell line
Association: gene-cell line associations by mutation of gene in cell line
Measurement: gene mutation by hybrid capture sequencing

Genes (104):
- AAK1 (AP2 associated kinase 1)
- ACACA (acetyl-CoA carboxylase alpha)
- ADAM17 (ADAM metallopeptidase domain 17)
- ADAM28 (ADAM metallopeptidase domain 28)
- AKAP12 (A-kinase anchoring protein 12)
- AKAP9 (A-kinase anchoring protein 9)
- ALS2 (alsin Rho guanine nucleotide exchange factor ALS2)
- BCR (BCR activator of RhoGEF and GTPase)
- BUB1B (BUB1 mitotic checkpoint serine/threonine kinase B)
- CARD10 (caspase recruitment domain family member 10)
- CCL3 (C-C motif chemokine ligand 3)
- CCNA1 (cyclin A1)
- CDK11B (cyclin dependent kinase 11B)
- CDK13 (cyclin dependent kinase 13)
- CDK18 (cyclin dependent kinase 18)
- CEP43 (centrosomal protein 43)
- CHIC2 (cysteine rich hydrophobic domain 2)
- CLTCL1 (clathrin heavy chain like 1)
- CNTN6 (contactin 6)
- CNTRL (centriolin)
- CREB3L2 (cAMP responsive element binding protein 3 like 2)
- CSNK1A1L (casein kinase 1 alpha 1 like)
- CTBP2 (C-terminal binding protein 2)
- CXCL12 (C-X-C motif chemokine ligand 12)
- DBF4 (DBF4-CDC7 kinase regulatory subunit)
- DYRK1A (dual specificity tyrosine phosphorylation regulated kinase 1A)
- DYRK4 (dual specificity tyrosine phosphorylation regulated kinase 4)
- EDN1 (endothelin 1)
- EIF4A2 (eukaryotic translation initiation factor 4A2)
- EPHA5 (EPH receptor A5)
- ERBB3 (erb-b2 receptor tyrosine kinase 3)
- ERCC3 (ERCC excision repair 3, TFIIH core complex helicase subunit)
- ETV1 (ETS variant transcription factor 1)
- FASN (fatty acid synthase)
- FLI1 (Fli-1 proto-oncogene, ETS transcription factor)
- FMN2 (formin 2)
- GAB1 (GRB2 associated binding protein 1)
- GLI3 (GLI family zinc finger 3)
- GRIA3 (glutamate ionotropic receptor AMPA type subunit 3)
- HEPH (hephaestin)
- HERC2 (HECT and RLD domain containing E3 ubiquitin protein ligase 2)
- HIF1A (hypoxia inducible factor 1 subunit alpha)
- HNF1A (HNF1 homeobox A)
- HNRNPH1 (heterogeneous nuclear ribonucleoprotein H1)
- ID1 (inhibitor of DNA binding 1)
- IKBKE (inhibitor of nuclear factor kappa B kinase subunit epsilon)
- ILK (integrin linked kinase)
- ITPR2 (inositol 1,4,5-trisphosphate receptor type 2)
- KIT (KIT proto-oncogene, receptor tyrosine kinase)
- KLK7 (kallikrein related peptidase 7)
- KMT2C (lysine methyltransferase 2C)
- LMTK1 (lemur tail kinase 1)
- LRP2 (LDL receptor related protein 2)
- MAML3 (mastermind like transcriptional coactivator 3)
- MAP3K14 (mitogen-activated protein kinase kinase kinase 14)
- MCM3AP (minichromosome maintenance complex component 3 associated protein)
- MCM3AP-AS1 (MCM3AP antisense RNA 1)
- MET (MET proto-oncogene, receptor tyrosine kinase)
- MLLT3 (MLLT3 super elongation complex subunit)
- MSH3 (mutS homolog 3)
- MSH5 (mutS homolog 5)
- MST1R (macrophage stimulating 1 receptor)
- MTMR11 (myotubularin related protein 11)
- MYO3A (myosin IIIA)
- NCAM1 (neural cell adhesion molecule 1)
- NEK3 (NIMA related kinase 3)
- NEK8 (NIMA related kinase 8)
- NFIA (nuclear factor I A)
- NPR1 (natriuretic peptide receptor 1)
- NR1H2 (nuclear receptor subfamily 1 group H member 2)
- OBSCN (obscurin, cytoskeletal calmodulin and titin-interacting RhoGEF)
- PAX3 (paired box 3)
- PDE4DIP (phosphodiesterase 4D interacting protein)
- PHKG2 (phosphorylase kinase catalytic subunit gamma 2)
- PKHD1 (PKHD1 ciliary IPT domain containing fibrocystin/polyductin)
- PLEKHA5 (pleckstrin homology domain containing A5)
- PRCC (proline rich mitotic checkpoint control factor)
- PRKDC (protein kinase, DNA-activated, catalytic subunit)
- PTK6 (protein tyrosine kinase 6)
- RAPGEF2 (Rap guanine nucleotide exchange factor 2)
- RBPJ (recombination signal binding protein for immunoglobulin kappa J region)
- RECQL4 (RecQ like helicase 4)
- RIPK3 (receptor interacting serine/threonine kinase 3)
- SEPTIN9 (septin 9)
- SLC6A8 (solute carrier family 6 member 8)
- SOS1 (SOS Ras/Rac guanine nucleotide exchange factor 1)
- SPRY2 (sprouty RTK signaling antagonist 2)
- SRF (serum response factor)
- SRPK1 (SRSF protein kinase 1)
- SS18 (SS18 subunit of BAF chromatin remodeling complex)
- STAT5B (signal transducer and activator of transcription 5B)
- STK17B (serine/threonine kinase 17b)
- STK31 (serine/threonine kinase 31)
- TEC (tec protein tyrosine kinase)
- TP53 (tumor protein p53)
- TRAF2 (TNF receptor associated factor 2)
- TRIM33 (tripartite motif containing 33)
- TRIM67 (tripartite motif containing 67)
- TTBK1 (tau tubulin kinase 1)
- UBE2O (ubiquitin conjugating enzyme E2 O)
- UBR5 (ubiquitin protein ligase E3 component n-recognin 5)
- VEGFA (vascular endothelial growth factor A)
- VEGFC (vascular endothelial growth factor C)
- VPS13B (vacuolar protein sorting 13 homolog B)

Set: SKBR3
Human breast adenocarcinoma cell line; established from a caucasian female 43 years old. Morphology: epithelial-like. (BRENDA Tissue and Enzyme Source Ontology, BTO_0002419)
